Transcription factor: FOXJ3 (forkhead box J3)
Species: Homo sapiens
Database: ChEA3, GTEx co-expression library
Content: the 300 genes whose expression follows the factor's most closely across GTEx samples

Co-expressed genes (300):
RIF1, NAA25, TTC21B, ZC3H6, USP24, CEP68, PUM1, SMG1, CAPN7, RRN3, SHPRH, MAP4K3, RCOR3, UBE3A, ZBTB44, INO80D, CNBP, SEC24B, RICTOR, DYRK1A, ZNF507, NGDN, SMAD4, ECPAS, PHIP,
NFX1, RINT1, ASH1L, RPS6KB1, CTDSPL2, CUL4A, CNOT4, GCFC2, UBR1, TNKS2, FOXO1, SMAD1, WHAMM, GPATCH8, UBR3, ARID1B, CUL5, DDX46, UACA, SCN4A, CLIP4, TCERG1, RAB12, MED13, TTC33,
HECTD1, TBX15, XRN1, PEX1, MED14, KMT2C, SIAH1, RASA4, OTUD4, POLR3E, TRAPPC1, HOXC-AS1, RBM28, RMP64, MCM3AP, FOXJ2, ARIH1, KANSL2, FYTTD1, TUT4, LRIG2, DHX36, CLIP1, MTR, INO80,
ZNF343, KRR1, SNX13, SCAF8, SUN1, ZNF383, MCPH1, ABCA5, MARCHF6, PHF3, JPH1, STRN3, RRP15, HSF2, NUP133, RYR1, TAF1, LAMTOR1, C19orf25, RFX7, MEF2D, EPC1, PPP3CC, KDM7A, ATOX1,
SMYD4, KLHL41, SRRM1, EGLN1, BCLAF1, NAA30, WDPCP, ZNF17, FOXO3, RASA4B, ANKRD26, NRIP1, NUP153, SP4, PHC3, NAF1, RPAIN, ACVR2B-AS1, TSTD2, GON4L, LTN1, KPNA1, WDR70, MIEN1, SLC7A6,
DHX38, ZNF197, PYGO1, TADA3, YTHDC2, USO1, SESN1, CDKAL1, ZXDA, MED13L, OPTN, RAB4B, TBC1D15, U2SURP, ZBTB43, ARID5B, SMC5, SMTNL2, USP13, NODAL, MYOZ1, KLHDC1, PUS7, TRIM72, DDX19A,
HOXC9, AKAP8, FNBP4, ZNF791, CHD9, WWP1, LINGO4, RSRC2, STAC3, CFL1, ZCCHC4, SIX4, TSNAX, SLC19A2, RNPC3, RPUSD4, STAG1, DCAF8, LBX1, APPL1, NR3C1, FBXO11, ATG2B, FHL3, FAM133B,
CNOT2, KCNJ11, TTN, BDP1, MYSM1, NACA, THUMPD2, EMSY, ANKRD23, OTUD6B, PRKAB2, USF3, TRDN, ATOSA, PYGM, ZCCHC8, BOD1, MRLN, ITIH6, HIPK3, SERF2, MAPK12, PPTC7, PDE6C, PHTF2,
C1orf21, TEAD4, JSRP1, TBX1, MYBPC2, RAPSN, RIC1, TNNI2, RAD23A, ZNF593, ZYG11B, CACNG6, REV1, EPC2, USP45, COPE, STX17, CACNG1, EYA4, DICER1, PRP4K, TTC32, DNAJC24, MYBPC1, UCP3,
ANKRD13C, PCNT, TNNC2, TMEM233, ARPC3, ICE1, MTREX, KLHL30, ZCCHC2, CDNF, MYO18A, PM20D2, BEST3, PRKRA, TAF3, NEB, ATE1, SMG1P3, ZNF644, BLTP3A, RBM25, TMOD4, ASB12, YBX3, MYL11,
ANKRD39, GEMIN5, AFG2A, TNNT3, KLHL40, KPNA6, CMYA5, IP6K3, NR1D2, CKM, NUDT16L1, CAND2, IFI27L2, NAA50, GARRE1, DDI2, FEM1B, KANSL3, PPIG, SPTB, COPS2, ART1, KLF9, SYPL2, PHF20,
ENO3, SETD2, ATP2A1, TRMT13, SLC25A46, ATG14, MID2, SLC25A36, OBSCN, CLTCL1, E2F6, USP14, CDK5RAP1, NEU3, CCDC39, CEBPZ, BAD, COX6A1, BRD10, MYL1, MORC3, LINC01372, SIX1, ARPC1A, MITF
